Compound: Kinome_2915
Species: Homo sapiens
Database: DSigDB
Evidence: kinase inhibitor profiling, Roche panel

Targets (2):
- CHEK1 (checkpoint kinase 1): Ki 5.01187 nM
- RPS6KA3 (ribosomal protein S6 kinase A3): Ki 12.5893 nM
